Endothelial cell, Embryonic stem cell
Homo sapiens, CellMarker 2.0

Cell Ontology: CL:0000115
Papers: SIRPA is a specific cell-surface marker for isolating cardiomyocytes derived from human pluripotent stem cells. Nature biotechnology 2011 (PMID 22020386) | Single-cell chromatin accessibility maps reveal regulatory programs driving early mouse organogenesis. Nature cell biology 2020 (PMID 32231307)
Tissue: Embryonic stem cell
Condition: normal

Marker genes (2):
- KDR (kinase insert domain receptor): experiment (PMID 32231307)
- PECAM1 (platelet and endothelial cell adhesion molecule 1): reported as CD31; experiment (PMID 22020386)
